MP:0011087 neonatal lethality, complete penetrance
Mus musculus, Enrichr library MGI Mammalian Phenotype 2017

Set type: genes associated with a phenotype

Genes (462):
Abca12 Abca3 Dcc Acan Ackr3 Acvr1 Acvr2a Ada Adam17 Adgra2 Ago2 Agrn Aldh1a3 Alox12b Alx1 Amer1 Arid1a Arx Ascl1 Ass1 Atf2 Atg12 Atg16l1 Atg3 Atg5
Atg7 Atoh1 Atp1a2 Atp1a3 Atp2a1 Barx1 Bcl11a Bcl11b Bin1 Birc6 Bmper Bnc2 Bpnt2 Bub1b Cacna1c Cadps Caprin1 Carm1 Cask Cbfb Cbx4 Ccdc47 Ccn1 Ccn2 Ccp110
Cdkn1c Cdsn Cebpa Celsr3 Cers3 Chat Chrna4 Chrna7 Chrng Chst11 Chuk Cldn1 Cldn5 Clec1b Clip3 Clp1 Cnn3 Cntfr Col11a1 Col1a1 Col25a1 Col27a1 Col2a1 Crb3 Creb3l2
Creb5 Crlf1 Ctnnbip1 Cul7 Cxcl12 Cxcr4 Cyfip2 Cyld Cyp11a1 Cyp26b1 Dach1 Dbx1 Dgat2 Dgkd Dhcr7 Dhrs3 Disp1 Dkk1 Dlg1 Dlx2 Dlx5 Dlx6 Dnmt3b Dok7 Dph1
Dscam Dusp16 Dync1h1 Ece1 Ecel1 Edn1 Ednrb Efemp2 Efnb2 Eif2s1 Eif4e2 Elovl1 Elovl4 Emx2 En1 Epas1 Esrp1 Eya1 Eya4 F2 F5 Fah Fat1 Fat4 Fbln1
Fbxo11 Fbxo45 Fen1 Fendrr Fgf10 Fgf18 Fgf8 Fgf9 Fgfr1 Fgfr2 Fgfr3 Fgfrl1 Fkbp10 Fkbp8 Flnc Flt4 Foxc1 Foxd1 Foxf1 Foxf2 Foxg1 Foxi3 Fshr Fst Fstl1
Fubp1 Fus Fuz Fxr1 Fzd3 Gabbr1 Gad1 Gak Gata1 Gba1 Gbx2 Gdf1 Gdf11 Gdnf Gfra1 Gja1 Glce Gli3 Gls Gorab Gpc3 Gphn Grb2 Grem1 Grid2
Grin1 Grin2b Gsk3b Gskip Gsx2 Hadha Hand2 Hat1 Hdac2 Hdac8 Hells Hes7 Hexim1 Hey2 Hhat Hhip Hikeshi Hmgb1 Hnrnpa1 Hoxa1 Hoxa2 Hoxb Hoxb4 Hpgd Hs2st1
Hspa5 Htt Ift27 Igf1 Igf1r Igf2r Ihh Il6st Ilf3 Ilk Inhba Inpp5e Insm1 Isl2 Itga3 Itgav Itgb4 Jag2 Jak1 Jmjd6 Jph1 Jun Jup Kat6a Kcnj13
Kcnj2 Kcnq2 Kdf1 Kdm5a Kdm6b Kif1b Kif2a Kif5a Kif7 Kit Klf4 Kmt5b Krt10 Krt5 Lamb3 Lamc1 Lbx1 Lfng Lgr5 Lifr Tbx1 Llgl1 Lmnb1 Lmnb2 Lmo4
Lmx1b Lpcat1 Lpl Lrp4 Lrp6 Ltbp1 Madd Maf Mafb Magi2 Man1a2 Map1b Mapk6 Mapk8ip3 Ebf3 Mesp2 Met Mks1 Mmut Mnx1 Morc3 Msx1 Musk Mycbp2 Mycn
Myf5 Myf6 Myh10 Mylpf Myog Myt1 Nabp2 Nalcn Nbea Ndn Ndst1 Neurog1 Nfe2l1 Nfib Nkx2-1 Nkx3-2 Nkx6-1 Nlk Nmnat2 Nodal Npm1 Nr3c1 Nr4a2 Nrg1 Ntrk2
Ntrk3 Nubp1 Oat Olig2 Olig3 Orai1 Osr2 Otx1 Otx2 Pax2 Pax6 Pax9 Pbx3 PCDHG Pdpn Pds5a Pds5b Pex13 Phactr4 Phf14 Phf21a Phox2b Pip5k1c Pitx1 Pitx2
Pkdcc Plod3 Plxnd1 Podxl Polb Pomgnt2 Pot1b Pou2f2 Pou3f3 Pou4f1 Ppme1 Ppp1r15b Prdm16 Pkd1 Proc Prrx1 Psen1 Ptbp2 Ptf1a Ptges3 Pth1r Pthlh Rabgef1 Ret Rfx4
Ripply2 Ripply3 Robo3 Ror2 Ror1 Rpgrip1l Rraga Rspo2 Rtl1 Runx2 Ryr1 Safb Sall1 Sall3 Scd1 Scn9a Scnn1a Scnn1b Scube1 Sdccag8 Sema4c Sestd1 Sfn Shh Sim1 Sin3b
Six2 Skor2 Slc12a5 Slc17a6 Slc18a2 Slc18a3 Slc23a2 Slc27a4 Slc32a1 Slc35d1 Slc5a3 Slc6a9 Slc7a1 Slco2a1 Smoc1 Snap25 Snapin Snrk Sox10 Sox11 Sox18 Sox2 Sox5 Sox9 Sp3
Sp7 Spi1 Spink5 Spta1 Srsf10 Ssr1 Ssr3 St14 Stac3 Stk40 Stxbp1 Sulf2 Tacc3 Tbx10 Tbx15 Tbx18 Tcf15 Tcf21 Tcf4 Tcf7l1 Tcf7l2 Tcof1 Tfap2b Tgfb2 Tgfb3
Tgm1 Th THUMPD3-AS1 Tie1 Tlx3 Tnnt3 Top2b Tor1a TP63 Trip11 Trps1 Tshz1 Tshz3 Ttl Tubb3 Twist1 Tyr Ubr4 Unc13a Vamp2 Vcan Vsx2 Wnt1 Wnt11 Wnt4
Wnt5a Wnt7b Wnt9a Wt1 Xrcc2 Ybx1 Yy1 Zbtb18 Zeb1 Zfand5 Zic5
